Organism: Mus musculus
Source: CellMarker 2.0
Tissue: Colon
Condition: Colon Cancer

Marker genes (7):
- Cd4 (CD4 antigen): experiment (PMID 34417435)
- Foxp3 (forkhead box P3): experiment (PMID 34417435)
- Il2ra (interleukin 2 receptor, alpha chain): experiment (PMID 34417435)
- Il7Rα: experiment (PMID 34417435)
- Izumo1r (IZUMO1 receptor, JUNO): experiment (PMID 34417435)
- Nrp1 (neuropilin 1): experiment (PMID 34417435)
- Penk (preproenkephalin): experiment (PMID 34417435)

Cell type: Regulatory T(Treg) cell, Colon, Colon Cancer
Cell Ontology: CL:0000815
Papers: BCL9 regulates CD226 and CD96 checkpoints in CD8 T cells to improve PD-1 response in cancer +. Signal transduction and targeted therapy 2021 (PMID 34417435)
